Organism: Rattus norvegicus
Source: Enrichr library MoTrPAC 2023
Set type: genes responding to endurance training in rat tissues
Resource: https://motrpac-data.org/

Up-regulated or higher (7):
Clcn6, Cldn1, Gga2, Polr2h, Robo4, Smarcb1, Syne4

Down-regulated or lower (18):
Acads Anks4b Apol7al1 Cisd1 Cyp2d1 Cystm1 Epcam Lgals9 Ly6m Ms4a8 Myo1a Pigg Pigr Prss30 RT1-A2 Scin Skic2 Tmprss4

Gene list: T61-Colon Female 1W
